# engulfment of apoptotic cell (GO:0043652)

Organism: Homo sapiens
Source: miEAA, GO Annotations indirect mature

microRNAs (402):
hsa-miR-548av-5p hsa-miR-548aq-3p hsa-miR-3155a hsa-miR-6504-3p hsa-miR-4287 hsa-miR-3175 hsa-miR-922 hsa-miR-6513-5p hsa-miR-3649 hsa-let-7f-5p hsa-miR-210-5p hsa-miR-548d-5p hsa-miR-520g-3p hsa-miR-548ak hsa-miR-503-5p hsa-miR-6516-3p hsa-miR-137-3p hsa-miR-6516-5p hsa-miR-6799-3p hsa-miR-559 hsa-miR-548j-5p hsa-miR-5698 hsa-miR-6849-3p hsa-miR-6086 hsa-miR-4452
hsa-miR-764 hsa-miR-374b-3p hsa-miR-4637 hsa-miR-6766-5p hsa-miR-5692b hsa-miR-1207-5p hsa-miR-548ay-5p hsa-miR-874-3p hsa-miR-374b-5p hsa-miR-548x-3p hsa-miR-297 hsa-miR-382-3p hsa-miR-4270 hsa-miR-3065-5p hsa-miR-3920 hsa-miR-1227-3p hsa-miR-1207-3p hsa-miR-122-5p hsa-miR-124-3p hsa-miR-374a-3p hsa-miR-483-3p hsa-miR-1910-3p hsa-miR-5001-3p hsa-miR-6499-3p hsa-miR-520h
hsa-miR-4430 hsa-miR-211-3p hsa-miR-381-3p hsa-miR-548l hsa-miR-2110 hsa-miR-548ad-5p hsa-miR-5587-5p hsa-miR-887-5p hsa-miR-144-3p hsa-miR-8054 hsa-miR-624-3p hsa-miR-1343-5p hsa-let-7a-5p hsa-miR-508-5p hsa-miR-4302 hsa-miR-6858-3p hsa-miR-6796-3p hsa-miR-365b-3p hsa-miR-4763-3p hsa-miR-6799-5p hsa-miR-143-5p hsa-miR-379-3p hsa-miR-646 hsa-miR-548am-3p hsa-miR-4468
hsa-miR-101-5p hsa-miR-548w hsa-miR-6890-3p hsa-miR-4698 hsa-miR-6838-5p hsa-miR-6857-5p hsa-let-7b-5p hsa-miR-6891-5p hsa-miR-410-3p hsa-miR-4311 hsa-miR-1193 hsa-miR-4446-3p hsa-miR-3665 hsa-miR-4537 hsa-miR-548b-5p hsa-miR-30a-5p hsa-miR-548ap-3p hsa-miR-590-3p hsa-miR-5680 hsa-miR-548h-5p hsa-miR-30a-3p hsa-miR-4450 hsa-miR-3194-5p hsa-miR-6801-3p hsa-miR-3122
hsa-miR-338-5p hsa-miR-8057 hsa-miR-1912-3p hsa-let-7e-5p hsa-miR-548as-5p hsa-miR-3913-5p hsa-miR-568 hsa-miR-2053 hsa-miR-3655 hsa-miR-6769b-3p hsa-miR-6785-5p hsa-miR-182-5p hsa-miR-3149 hsa-miR-548ah-3p hsa-miR-30b-3p hsa-miR-4495 hsa-miR-548a-5p hsa-miR-6777-5p hsa-miR-3163 hsa-miR-548aj-3p hsa-miR-409-3p hsa-miR-766-3p hsa-miR-4425 hsa-miR-4655-5p hsa-miR-6074
hsa-miR-675-3p hsa-miR-5011-5p hsa-miR-6815-5p hsa-miR-623 hsa-miR-939-5p hsa-miR-5582-3p hsa-miR-4755-5p hsa-miR-92a-2-5p hsa-miR-4789-5p hsa-miR-3689a-3p hsa-miR-548e-3p hsa-miR-642b-5p hsa-miR-548o-5p hsa-miR-6889-5p hsa-miR-183-3p hsa-miR-6883-5p hsa-miR-4779 hsa-miR-4282 hsa-miR-3662 hsa-miR-564 hsa-miR-4728-5p hsa-miR-374a-5p hsa-miR-648 hsa-miR-548aa hsa-miR-4418
hsa-miR-6512-3p hsa-miR-211-5p hsa-miR-361-5p hsa-miR-4668-5p hsa-miR-3622b-5p hsa-miR-3180-5p hsa-miR-542-3p hsa-let-7c-5p hsa-miR-1321 hsa-miR-377-5p hsa-miR-655-3p hsa-miR-6505-5p hsa-miR-583 hsa-miR-32-5p hsa-miR-7156-3p hsa-miR-657 hsa-miR-150-5p hsa-miR-98-5p hsa-miR-4756-5p hsa-miR-8063 hsa-miR-4649-3p hsa-miR-1206 hsa-miR-3934-5p hsa-miR-7703 hsa-miR-2392
hsa-miR-3155b hsa-miR-3667-3p hsa-miR-1205 hsa-miR-6511b-5p hsa-miR-4707-3p hsa-miR-650 hsa-miR-190a-3p hsa-miR-484 hsa-miR-4309 hsa-miR-487b-3p hsa-miR-335-5p hsa-miR-548az-3p hsa-miR-4736 hsa-miR-624-5p hsa-miR-570-3p hsa-miR-411-3p hsa-miR-4516 hsa-miR-5692c hsa-miR-3121-3p hsa-miR-567 hsa-miR-3686 hsa-miR-3183 hsa-miR-7106-3p hsa-miR-155-5p hsa-miR-550b-2-5p
hsa-miR-204-3p hsa-miR-3147 hsa-miR-4292 hsa-miR-548c-3p hsa-miR-4434 hsa-miR-1276 hsa-miR-491-5p hsa-miR-142-5p hsa-miR-3198 hsa-miR-885-5p hsa-miR-6083 hsa-miR-5572 hsa-miR-891a-3p hsa-miR-202-3p hsa-miR-369-3p hsa-miR-3689b-3p hsa-miR-7153-3p hsa-miR-101-3p hsa-miR-5186 hsa-miR-1827 hsa-miR-149-3p hsa-miR-300 hsa-miR-582-5p hsa-miR-6859-3p hsa-miR-4790-3p
hsa-miR-3924 hsa-miR-6811-5p hsa-miR-6810-5p hsa-miR-548y hsa-miR-548ar-5p hsa-miR-19b-3p hsa-miR-6511a-5p hsa-miR-4258 hsa-miR-548i hsa-let-7g-5p hsa-miR-5006-3p hsa-miR-6769a-3p hsa-miR-92b-3p hsa-miR-504-3p hsa-miR-6865-5p hsa-miR-3121-5p hsa-miR-4276 hsa-miR-509-3-5p hsa-miR-586 hsa-miR-136-5p hsa-miR-1248 hsa-miR-196a-3p hsa-miR-1273h-5p hsa-miR-335-3p hsa-let-7i-5p
hsa-miR-7850-5p hsa-miR-4723-3p hsa-miR-4646-5p hsa-miR-548ap-5p hsa-miR-6780a-5p hsa-miR-1252-5p hsa-miR-548f-3p hsa-miR-2276-3p hsa-miR-7-1-3p hsa-miR-4795-3p hsa-miR-4500 hsa-miR-6754-5p hsa-miR-6513-3p hsa-miR-548k hsa-miR-576-5p hsa-miR-548as-3p hsa-miR-548c-5p hsa-miR-4720-3p hsa-miR-548j-3p hsa-miR-1272 hsa-miR-3650 hsa-miR-198 hsa-miR-1273c hsa-miR-132-3p hsa-miR-20a-5p
hsa-miR-4632-5p hsa-miR-7851-3p hsa-miR-194-5p hsa-miR-5703 hsa-miR-6720-5p hsa-miR-6788-5p hsa-miR-4793-3p hsa-miR-92a-3p hsa-miR-363-3p hsa-miR-7843-5p hsa-miR-224-5p hsa-miR-3609 hsa-miR-33a-3p hsa-miR-2115-3p hsa-miR-27b-3p hsa-miR-3612 hsa-miR-1295b-5p hsa-miR-374c-5p hsa-miR-4524a-5p hsa-miR-3529-3p hsa-miR-6779-5p hsa-miR-6802-5p hsa-miR-548au-5p hsa-miR-5003-5p hsa-miR-3150a-3p
hsa-miR-766-5p hsa-miR-7150 hsa-miR-3689c hsa-miR-4455 hsa-miR-383-3p hsa-miR-4267 hsa-miR-4458 hsa-miR-6879-5p hsa-miR-195-5p hsa-miR-186-3p hsa-miR-548ae-5p hsa-miR-3652 hsa-miR-652-3p hsa-miR-548a-3p hsa-miR-6762-3p hsa-miR-30c-5p hsa-miR-2467-3p hsa-miR-3135b hsa-miR-15a-5p hsa-miR-425-3p hsa-miR-142-3p hsa-miR-30c-1-3p hsa-miR-30c-2-3p hsa-miR-3683 hsa-miR-6868-3p
hsa-miR-548ae-3p hsa-miR-6741-3p hsa-miR-670-3p hsa-miR-24-3p hsa-miR-146b-3p hsa-miR-1178-5p hsa-miR-497-5p hsa-miR-1252-3p hsa-miR-548bb-5p hsa-miR-8084 hsa-miR-6124 hsa-miR-125a-3p hsa-miR-3613-5p hsa-miR-4524b-5p hsa-miR-17-5p hsa-miR-218-5p hsa-miR-380-3p hsa-miR-548ay-3p hsa-miR-4436b-3p hsa-miR-548aq-5p hsa-miR-6791-5p hsa-miR-4687-5p hsa-miR-548t-3p hsa-miR-146a-5p hsa-miR-548ar-3p
hsa-miR-367-3p hsa-miR-1-3p hsa-miR-19a-3p hsa-miR-490-3p hsa-miR-4260 hsa-miR-7976 hsa-miR-4531 hsa-miR-4739 hsa-miR-651-3p hsa-miR-5693 hsa-miR-548ab hsa-miR-3173-3p hsa-miR-4528 hsa-miR-6733-3p hsa-miR-16-5p hsa-miR-3173-5p hsa-miR-1277-5p hsa-miR-6756-5p hsa-miR-455-3p hsa-miR-509-5p hsa-miR-6810-3p hsa-miR-424-5p hsa-miR-6880-5p hsa-miR-548at-3p hsa-miR-574-3p
hsa-miR-6763-5p hsa-miR-450a-2-3p hsa-let-7d-5p hsa-miR-7-2-3p hsa-miR-450a-1-3p hsa-miR-4257 hsa-miR-6825-5p hsa-miR-1237-3p hsa-miR-548am-5p hsa-miR-4685-3p hsa-miR-5701 hsa-miR-5700 hsa-miR-320c hsa-miR-7106-5p hsa-miR-15b-5p hsa-miR-4441 hsa-miR-6829-5p hsa-miR-6778-3p hsa-miR-16-1-3p hsa-miR-365a-3p hsa-miR-6735-5p hsa-miR-3616-3p hsa-miR-298 hsa-miR-320a-3p hsa-miR-25-3p
hsa-miR-204-5p hsa-miR-660-5p
